Transcription factor: ASCL5 (achaete-scute family bHLH transcription factor 5)
Species: Homo sapiens
Database: ChEA3 tissue library, skin
Content: genes co-expressed with the factor in samples of this tissue

Co-expressed genes (300):
SMG5 GLI4 RP11-262H14.5 PCDHA3 PCDHA7 RHPN1 PCDHA8 PCDHA11 GOLGA2P7 ATP13A1 EYA4 AC073091.2 GGT7 MZF1 SRSF1P1 PHB2 PCDHA2 PES1P1 MOCOS OR51B8P LONP1 NUTM2A MYH4 OR51I1 MYH13
RP11-299H22.3 PMPCAP1 RP11-601H16.1 RP11-335E8.1 OR51B2 PDCD11 HOXB5 OR51B3P SND1 MTA1 ATXN3L SUCLA2P2 NBPF5P OR51M1 GS1-600G8.4 RP11-467M13.3 ALK OR52D1 INTS1 TBX10 RP11-42L13.3 HOXB6 CTD-2269E23.3 MED15P1 LENEP
MGAT4B OR10D3 RP11-419C19.1 COL9A3 OR51B6 OR8G1 MYH1 AKAP8P1 OR51Q1 CTD-2269E23.2 OR8D1 RP11-419C19.3 HYOU1 AC104389.31 LZTS2 NFYAP1 GOLGA2P10 OR8D2 BAGE2 GALNT2 AARS1 EIF3FP1 OR8G2P AC000374.1 CLPSL1
WDR27 MID1IP1 MED15P7 RP11-697E23.1 OR51I2 WDR6 OR8B2 NFE2L1 RP11-702C7.1 RPP40P1 RP11-536C10.10 FBXO41 BSG NF1P6 AOC2 RP11-275A14.1 ARFGAP1 PPP1R26 DMRTA1 OR8X1P USP19 GTPBP2 TPTE POTEG HOXB8
NF1P8 TSSK6 DGKD TRIM11 SNAPC4 PRKCSH SYTL5 SLC26A2 OR8G3 RHOT2 FOXR2 TMPRSS5 RYR2 OR8B8 OR8B6P NDOR1 OR51A10P NTN3 SLC16A6P1 SLC6A10P OR51J1 DUXAP9 RP13-492C18.2 DLST TUFMP1
GANAB SLC1A5 UBA1 MTNR1A POTEE PYGO2 SLC3A2 OR51B5 DNM1 CCDC144NL PCDHA6 HMGA1 OR8B4 SPATA31C2 RHBDL1 WI2-88277B6.1 AC009310.1 NPDC1 RPL32P14 RP4-740C4.5 MELTF ZNF687 RP11-328P23.2 AC002075.3 POTEI
UNC5B OR8C1P PPP1R16A GOLGA2P11 CTC-281F24.5 PDPR OR8B10P FAM27E3 KLC2 GRAMD4P2 LRFN4 TP53TG5 TAS2R6P UPF1 MRM1 ARHGEF2 AL589743.1 AC136616.1 ERICH2 EPN1 RP11-345K9.3 TNFRSF10B HOXB4 TSSK5P ANKRD30A
PCDHAC1 IGFALS HM13 RP11-746P2.3 SLC75A1 RP11-536C10.26 AC104057.1 SPATA25 OBSL1 SLC26A1 RP11-344E13.1 INTS3 CENPIP1 STRN4 RP11-1415C14.3 SCAF1 RP5-1187M17.10 MS4A13 TMEM129 UBR4 LRRC73 NELFB LSM14B OR6L2P BAHD1
NSMF MARS1 CELSR3 FAR2P4 PCDHA12 AC104073.1 MAFG NPAS2 NOMO1 SYMPK ZFP41 OR8A2P QSOX2 ZNF646 SLITRK5 HMGXB3 SOX5 IFT140 CARS1 SLC34A3 STARD3 CDK16 AGRN SALL4P1 TNPO2
ACTBL2 LEMD2 WDR24 TUBB8P1 SUGP2 GCN1 FKBP8 ANKRD13B HSF1 PHB1P13 STX16-NPEPL1 MOGS PFKFB4 SYT7 FTH1 C20orf204 AC012512.1 TRMT1 NKX2-8 GRM8 RP11-667F9.1 PKD1P6 OGT TAS2R3 TRAF4
CCAR2 VENTXP3 OR51K1P ZNF692 INO80E CCDC106 PARD6A GTF2IP13 LA16C-3G11.7 ZFTRAF1 FAM186B HPN AKAP8L ZNF496 URB1 FOXD4L4 ERGIC1 INTS4P2 SREBF2 CTD-2134P3.2 SMARCD1 AKT1S1 ABHD8 NEURL4 ATXN7L3
EPHA3 ZBTB45 RP11-454P7.3 NBPF4 TICRR FBXL19 CORO1B CLGN PELP1 ACIN1 OR8B9P SQSTM1 PYCR2 BMS1P13 MMP15 PPFIBP1 STX16 TMEM250 ZNF653 HSPA5 AACSP1 GDI1 CCNL2 PNPLA6 VPREB3
